Organism: Mus musculus
Source: CellMarker 2.0
Tissue: Choroid plexus capillary
Condition: normal

Marker genes (6):
- Esm1 (endothelial cell-specific molecule 1): experiment (PMID 32059779)
- Plvap (plasmalemma vesicle associated protein): experiment (PMID 32059779)
- Plpp1 (phospholipid phosphatase 1): experiment (PMID 32059779)
- Plpp3 (phospholipid phosphatase 3): experiment (PMID 32059779)
- Nrp1 (neuropilin 1): experiment (PMID 32059779)
- Cd24a (CD24a antigen): experiment (PMID 32059779)

Cell type: Endothelial cell, Choroid plexus capillary
Cell Ontology: CL:0000115
Papers: Single-Cell Transcriptome Atlas of Murine Endothelial Cells. Cell 2020 (PMID 32059779)
